# SP7 (Sp7 transcription factor)

Organism: Homo sapiens
Source: TransmiR v3, ChIP-seq

Level 1: binding at a predicted promoter (55):
hsa-let-7e, hsa-mir-10a, hsa-mir-1184-1, hsa-mir-12118, hsa-mir-12136, hsa-mir-125a, hsa-mir-1273c, hsa-mir-1296, hsa-mir-1302-10, hsa-mir-1302-3, hsa-mir-1302-6, hsa-mir-2355, hsa-mir-3137, hsa-mir-3140, hsa-mir-3183, hsa-mir-3185, hsa-mir-326, hsa-mir-33b, hsa-mir-3605, hsa-mir-3688-2, hsa-mir-3913-1, hsa-mir-3913-2, hsa-mir-4517, hsa-mir-4521, hsa-mir-4632,
hsa-mir-4645, hsa-mir-4647, hsa-mir-466, hsa-mir-4683, hsa-mir-4696, hsa-mir-4706, hsa-mir-4794, hsa-mir-486-1, hsa-mir-4999, hsa-mir-5087, hsa-mir-5188, hsa-mir-548e, hsa-mir-548v, hsa-mir-603, hsa-mir-615, hsa-mir-6505, hsa-mir-661, hsa-mir-6734, hsa-mir-6777, hsa-mir-6796, hsa-mir-6827, hsa-mir-6829, hsa-mir-6835, hsa-mir-6859-2, hsa-mir-7160,
hsa-mir-7846, hsa-mir-8063, hsa-mir-8075, hsa-mir-92b, hsa-mir-99b

Level 2: binding at a promoter supported by high-throughput data (54):
hsa-mir-1278, hsa-mir-1303, hsa-mir-1322, hsa-mir-194-1, hsa-mir-21, hsa-mir-215, hsa-mir-2277, hsa-mir-2909, hsa-mir-30c-1, hsa-mir-30e, hsa-mir-3115, hsa-mir-3157, hsa-mir-3192, hsa-mir-320a, hsa-mir-3655, hsa-mir-3677, hsa-mir-4448, hsa-mir-4512, hsa-mir-4523, hsa-mir-4727, hsa-mir-4730, hsa-mir-499a, hsa-mir-5001, hsa-mir-5009, hsa-mir-5089,
hsa-mir-5094, hsa-mir-548aw, hsa-mir-548d-1, hsa-mir-5584, hsa-mir-5697, hsa-mir-614, hsa-mir-630, hsa-mir-632, hsa-mir-6719, hsa-mir-6741, hsa-mir-6759, hsa-mir-6766, hsa-mir-6797, hsa-mir-6802, hsa-mir-6803, hsa-mir-6804, hsa-mir-6816, hsa-mir-6831, hsa-mir-6840, hsa-mir-6859-3, hsa-mir-6866, hsa-mir-6875, hsa-mir-6877, hsa-mir-6878, hsa-mir-6894,
hsa-mir-6895, hsa-mir-762, hsa-mir-8077, hsa-mir-940
